Organism: Homo sapiens
Source: Gene Ontology annotations
Aspect: molecular function
Evidence codes: IDA direct assay

Genes annotated directly (1):
- NEURL4 (neuralized E3 ubiquitin protein ligase 4): enables, IDA PMID:35157000

GO term: NAD+-dinitrogen-reductase ADP-D-ribosyltransferase activity
Catalysis of the reaction: NAD+ + [dinitrogen reductase] = nicotinamide + ADP-D-ribosyl-[dinitrogen reductase].
Identifier: GO:0030701
Synonyms: NAD-dinitrogen-reductase ADP-D-ribosyltransferase activity
Parent terms: is a pentosyltransferase activity
